Structure: CANR
Species: Caenorhabditis elegans
Database: WormBase anatomy annotations
Description: Process runs along excretory canal, no synapses, essential for survival
Identifier: WBbt:0004947
Parent terms: is a CAN

Genes expressed here (91):
- gsa-1 (Guanine nucleotide-binding protein G(s) subunit alpha): WBPaper00002824
- lin-2 (Protein lin-2): WBPaper00049582
- plr-1 (putative E3 ubiquitin-protein ligase plr-1): WBPaper00044679
- lgc-53 (Neur_chan_memb domain-containing protein): WBPaper00050525
- pink-1 (Serine/threonine-protein kinase pink-1, mitochondrial): WBPaper00032949
- mtm-9 (Myotubularin-related protein 9): WBPaper00037794
- ace-3 (Carboxylic ester hydrolase): WBPaper00006040 | enriched, WBPaper00061340
- unc-73 (CRAL-TRIO domain-containing protein;DH domain-containing protein;Rho guanine nucleotide exchange factor 26;Triple functional domain protein): WBPaper00003027 | enriched, WBPaper00061340
- magi-1 (Guanylate kinase;Membrane-associated guanylate kinase, WW and PDZ domain-containing protein 2;PDZ domain-containing protein): WBPaper00034656
- gpa-10 (Guanine nucleotide-binding protein alpha-10 subunit): WBPaper00003465 | enriched, WBPaper00061340
- dbl-1 (Protein dbl-1): WBPaper00003401; WBPaper00003454 | enriched, WBPaper00061340
- sqr-1 (G-protein coupled receptors family 1 profile domain-containing protein;Putative G-protein coupled receptor F59B2.13): WBPaper00002318
- tyra-2 (Tyramine receptor tyra-2): WBPaper00026606
- ten-1 (EGF-like domain-containing protein;Teneurin-1;Tox-GHH domain-containing protein): WBPaper00025239
- let-756 (Protein let-756): WBPaper00013503
- dve-1 (Homeobox protein dve-1): WBPaper00060123 | enriched, WBPaper00061340
- ceh-58 (Homeobox domain-containing protein): WBPaper00060123 | enriched, WBPaper00061340
- cah-2 (Putative carbonic anhydrase-like protein 2): WBPaper00038260 | enriched, WBPaper00061340
- ser-2 (G-protein coupled receptors family 1 profile domain-containing protein;Tyramine receptor Ser-2): WBPaper00006180
- lgc-58 (Ligand-Gated ion Channel): WBPaper00015370
- nlp-10 (Neuropeptide-Like Protein): WBPaper00004975
- exl-1 (Chloride intracellular channel exl-1): WBPaper00027655
- nefr-1 (Protein kinase domain-containing protein): WBPaper00058719
- lag-2 (Protein lag-2): WBPaper00038408
- cam-1 (Tyrosine-protein kinase receptor cam-1): WBPaper00003653
- acy-1 (adenylate cyclase): uncertain, WBPaper00003207
- ceh-10 (Homeobox protein ceh-10): WBPaper00002186; WBPaper00040315; WBPaper00060123 | enriched, WBPaper00061340
- dyf-5 (Serine/threonine-protein kinase dyf-5): WBPaper00029264
- ced-10 (Ras-related protein ced-10): WBPaper00005004
- pks-1 (Fatty acid synthase): WBPaper00049938 | enriched, WBPaper00061340
- ceh-85 (pseudo): uncertain, WBPaper00029055
- ceh-43 (Homeobox domain-containing protein;Homeobox protein ceh-43): WBPaper00004947; WBPaper00060123
- ceh-23 (Homeobox protein ceh-23): WBPaper00024595; WBPaper00060123 | enriched, WBPaper00061340
- acbp-6 (ACB domain-containing protein): enriched, WBPaper00061340 | uncertain, WBPaper00038378
- tps-1 (Alpha,alpha-trehalose-phosphate synthase): WBPaper00061131
- eor-1 (C2H2-type domain-containing protein;Zinc finger protein): WBPaper00024373
- C33A11.2 (Aa_trans domain-containing protein): WBPaper00044287
- nipi-3 (Protein nipi-3): WBPaper00031666
- srv-1 (Serpentine receptor class V-1): WBPaper00053510
- rbm-5 (RNA-binding protein 5): WBPaper00055364
- acy-2 (adenylate cyclase): WBPaper00003207 | enriched, WBPaper00061340
- svh-5 (ETS domain-containing protein;Ets-domain protein): WBPaper00004512
- unc-39 (Homeobox protein unc-39): WBPaper00024327
- srd-32 (Serpentine receptor class delta-32): WBPaper00053510 | enriched, WBPaper00061340
- rep-1 (Rab proteins geranylgeranyltransferase component A 1): WBPaper00032402
- ZC506.1 (alpha-1,2-Mannosidase): WBPaper00062528
- nlp-15 (Neuropeptide-Like Protein): WBPaper00004975 | enriched, WBPaper00061340
- myrf-1 (Myelin regulatory factor homolog 1, N-terminal): uncertain, WBPaper00040293
- nck-1 (NCK (Non-Catalytic region of tyrosine Kinase) adaptor protein family): WBPaper00038275
- pod-2 (acetyl-CoA carboxylase;biotin carboxylase): WBPaper00060047
- lin-14 (Protein lin-14): WBPaper00001137; WBPaper00001468
- unc-129 (BMP-like protein unc-129): WBPaper00003139
- bicd-1 (Protein bicaudal D homolog): WBPaper00044287
- srb-16 (Serpentine receptor class beta-16): WBPaper00053510
- ooc-5 (Torsin-like protein): WBPaper00044287
- mig-6 (Papilin): WBPaper00033006; WBPaper00037071
- mig-10 (Abnormal cell migration protein 10): WBPaper00027185
- acs-1 (Medium-chain acyl-CoA ligase ACSF2, mitochondrial): WBPaper00040893
- igcm-1 (B-cell receptor CD22-like): WBPaper00033047
- eor-2 (EOR-2): WBPaper00024373
- cat-1 (Major facilitator superfamily (MFS) profile domain-containing protein): WBPaper00003348
- ags-3 (Activator of G protein signaling;TPR_REGION domain-containing protein;Tetratricopeptide repeat protein 28): WBPaper00040078
- unc-76 (MitMem_reg domain-containing protein;UNC-76): WBPaper00002751 | enriched, WBPaper00061340
- cwn-1 (Protein Wnt-1): WBPaper00038522
- ceh-30 (Homeobox protein ceh-30): WBPaper00060123 | enriched, WBPaper00061340
- elpc-1 (Elongator complex protein 1): WBPaper00034713
- sax-7 (Fibronectin type-III domain-containing protein;Neuroglian)
- lin-41 (Protein lin-41): WBPaper00061922
- goa-1 (Guanine nucleotide-binding protein G(o) subunit alpha): WBPaper00002141 | enriched, WBPaper00061340
- cle-1 (Collagen alpha-1(XVIII) chain;Endostatin domain-containing protein;Fibronectin type-III domain-containing protein): WBPaper00004615
- tiam-1 (DH domain-containing protein): WBPaper00041074
- hbl-1 (C2H2-type domain-containing protein;Hunchback-like protein): WBPaper00003392
- nrps-1 (Fatty acid synthase): WBPaper00049938 | enriched, WBPaper00061340
- crml-1 (CARMIL pleckstrin homology domain-containing protein): WBPaper00032941; WBPaper00038444
- unc-69 (Short coiled-coil protein;Short coiled-coil protein homolog): WBPaper00027646
- kin-29 (Serine/threonine-protein kinase kin-29): WBPaper00025090; WBPaper00058746
- mig-2 (Ras-related C3 botulinum toxin substrate 1;Signal recognition particle protein): WBPaper00002878
- frpr-18 (FMRFamide peptide receptor frpr-18): WBPaper00050063 | enriched, WBPaper00061340
- add-1 (Adducin-related protein 1;Class II aldolase/adducin N-terminal domain-containing protein): WBPaper00040733
- elpc-3 (Elongator complex protein 3): WBPaper00034713
- fntb-1 (Protein farnesyltransferase subunit beta): WBPaper00049708
- gpa-14 (Guanine nucleotide-binding protein alpha-14 subunit): WBPaper00003465
- pak-1 (Serine/threonine-protein kinase pak-1): WBPaper00003060; WBPaper00041589; WBPaper00044122
- trak-1 (HAP1 N-terminal domain-containing protein): WBPaper00031987
- kal-1 (WAP-type 'four-disulfide core): WBPaper00004727; WBPaper00005138; WBPaper00005236
- lrk-1 (Leucine-rich repeat serine/threonine-protein kinase 1): WBPaper00032949
- mig-14 (Protein wntless homolog): WBPaper00045530
- vab-8 (Kinesin-like protein vab-8): WBPaper00003058 | enriched, WBPaper00061340
- ari-1.1 (E3 ubiquitin-protein ligase ari-1.1): WBPaper00027075
- dop-4 (Dopamine receptor 4): WBPaper00026646
- efn-4 (Ephrin-4): WBPaper00049274

Genes expressed here: WBPaper00034741 (5):
inx-12, inx-13, inx-3, inx-7, unc-9

Genes expressed here: WBPaper00048469 (9):
ric-19, unc-64, snb-1, tbb-1, ben-1, ric-4, syd-2, unc-31, unc-108

Genes expressed here: WBPaper00060123 (12):
ceh-74, ceh-39, ceh-44, ceh-41, ceh-48, ceh-38, nsy-7, ceh-21, ceh-88, ceh-100, ceh-89, ceh-82

Genes expressed here: enriched, WBPaper00061340 (279):
acbp-7, acbp-8, ace-4, acox-3, acs-24, acs-25, aexr-1, aly-1, apm-3, atl-1, B0395.3, best-15, C02D5.4, C03F11.4, C05C12.1, C08G5.6, C09E8.1, C12D5.4, C17G1.5, C18E3.3, C23H4.6, C23H5.11, C24A3.4, C24D10.5, C29F7.3,
C32E8.12, C34E11.2, C35D6.4, C38C5.1, C41A3.2, C46A5.1, C50F4.1, C50F4.9, C52A10.3, C54G7.1, C55A6.12, ccdc-149, cdk-11.2, ceeh-1, cgp-1, chs-1, chst-1, ckc-1, clec-166, clec-266, col-114, col-85, col-89, copd-1, cpd-2,
ctg-2, D1081.4, D2024.1, ddr-2, dgn-1, dhs-30, dmsr-1, dpsm-1, dsb-3, ech-7, EEED8.15, enol-1, eva-1, exc-7, F07F6.1, F09C6.14, F13D12.8, F13E9.11, F15B9.10, F15G9.1, F18C5.10, F21D5.9, F22H10.6, F27C8.2, F27C8.3,
F28F9.2, F32B5.6, F33G12.6, F38A1.9, F38E11.6, F42C5.6, F46H5.2, F48E3.2, F49A5.10, F49C12.9, F49E8.6, F52H3.6, F53B1.8, F53F4.4, F58F9.1, far-1, far-2, fbxa-103, fbxb-24, fkb-7, flp-10, flp-5, frm-8, frpr-11, frpr-12,
fshr-1, gba-4, gcy-13, gdh-1, glam-5, glc-3, gly-12, gnrr-7, gpc-2, gpr-158, gpx-5, grd-6, gst-11, H01G02.1, H09G03.1, H23L24.1, H23N18.6, hacd-1, hex-5, his-35, his-37, his-41, hot-7, hpo-28, hsp-16.41,
htrl-1, idpp-5, ife-4, irk-3, irld-55, irld-8, jip-1, K01A12.3, K03H6.5, K04C2.7, K06H7.1, K06H7.8, K07F5.17, K10C2.12, kcc-2, kin-1, kin-2, kin-4, kmo-2, kvs-2, lgc-31, lgc-32, lgx-1, lido-9, lin-24,
lsy-12, M03A1.3, M03A1.8, M03F8.6, M176.5, mcp-1, mdss-1, melo-2, mig-39, mom-1, mpk-1, mps-2, msa-1, mtpn-1, ncs-2, ndg-4, nemt-1, nep-1, nep-11, nep-26, nex-3, nhr-98, nlp-18, nlp-35, nlp-64,
nmat-1, npr-31, npr-9, nssp-16, nssp-54, nssp-84, otpl-1, pacs-1, pag-3, pbo-5, pept-2, pept-3, pfn-2, phf-31, pkal-1, plst-1, pmpl-1, polq-1, pqn-15, pqn-52, pqn-83, pyp-1, R03H10.1, R07D5.2, R74.7,
rbm-25, rdl-1, rev-3, rga-6, rgs-10, rpn-7, rsp-2, scl-23, scly-1, sdf-9, sdz-33, sfxn-5, shc-2, slc-17.1, snf-3, soc-2, spat-2, sre-2, srsx-17, srsy-1, sru-39, sru-45, srv-14, srw-23, srw-73,
sto-4, str-164, str-43, str-84, sue-1, sulp-8, swt-3, T01B4.3, T04C9.1, T04F8.3, T04G9.4, T05A1.5, T11B7.2, T12G3.4, T13A10.2, T14G8.4, T18D3.6, T19D7.7, T20B3.1, T21B10.3, T22F3.12, T23B5.3, T24H10.4, T25F10.4, T25G12.3,
T27F7.12, thn-4, tkr-2, tpa-1, tpra-1, try-1, ttr-50, unc-14, vab-1, vglu-2, VM106R.1, W05E10.2, Y18D10A.23, Y44A6D.3, Y53F4B.39, Y54E5A.2, Y57G11C.46, Y71F9AL.2, Y73B6BL.27, yap-1, zag-1, ZC373.5, ZC412.3, zfh-2, zfr-1,
ZK1240.4, ZK757.1, ZK863.1, ztf-29
